Organism: Mus musculus (genes given as human orthologs)
Source: Harmonizome dataset MPO Gene-Phenotype Associations
Set type: phenotype
Association: gene-phenotype associations from phenotyping studies of knockout mice
Measurement: association by various assays depending on phenotype

Genes (1):
MRTFB

Set: impaired cardiac neural crest cell differentiation
abnormal or arrest of differentiation or patterning of the cardiac neural crest cells (NCCs), a subpopulation of cranial NCCs originating from the lower hindbrain between the otic placode and third somite; cardiac NCCs have the potential to differentiate into smooth muscle cells of the cardiac outflow tract and its septum, walls of aortic and arch-derived arteries, all of the parasympathetic innervation of the heart, and the connective tissue of the glands in the head and neck region, including the thymus, thyroid and parathyroid glands (Mammalian Phenotype Ontology, MP_0012751)
Link: http://www.informatics.jax.org/searches/Phat.cgi?id=MP:0012751
